Organism: Homo sapiens
Source: Enrichr library ARCHS4 IDG Coexp
Set type: genes whose expression correlates most with the named gene across public RNA-seq samples
Resource: http://amp.pharm.mssm.edu/archs4

Genes (299):
AC004987.9, AC005077.14, AC130709.1, ACKR5, ACSBG2, ACTL7A, ACTL7B, ACTRT2, ADAM6, AGAP13P, AKAP1, AKAP4, AKNAD1, AL121578.7, ANKRD30BP3, ANKRD53, ANTXRL, AP2A1, ATXN3L, AXDND1, BOD1L2, BPIFA3, C10orf120, C10orf62, C11orf42,
C16orf78, C16orf82, C20orf141, C20orf173, C21orf140, C22orf46P, C2orf78, C3orf22, CABS1, CALR3, CAPZA3, CBY2, CCDC136, CCDC185, CCDC187, CCDC188, CCDC196, CCDC54, CCDC63, CCDC9, CDK11A, CFAP144P1, CH507-42P11.2, CIMAP1D, CLK2P1,
CPAP, CRISP2, CST13P, CTA-246H3.8, CTAGE1, CTB-134H23.2, CTC-441N14.4, CTC-479C5.6, CTD-2008P7.6, CXorf51B, CYLC1, CYP11B1, DBIL5P, DCAF1, DNAJB7, DNAJB8, DNAJC4, DRICH1, DUSP21, EIF4BP8, ELOA2, EQTN, ERICH2, ETNK2, EVX1,
EVX2, FAM153A, FAM153B, FAM186A, FAM187B, FAM209A, FAM209B, FAM229A, FAM238B, FBXO39, FNDC8, FSCB, FUNDC2P2, GARIN1A, GARIN1B, GARIN2, GARIN4, GARIN5B, GARIN6, GIGYF2, GOLGA2P6, GOLGA2P9, GOLGA6A, GOLGA6B, GOLGA6C,
GOLGA6D, GOLGA6L10, GOLGA6L17P, GOLGA6L2, GOLGA6L22, GOLGA6L3P, GOLGA6L5P, GOLGA6L6, GOLGA6L7, GOLGA8F, GOLGA8G, GOLGA8K, GOLGA8O, GOLGA8T, GTF2IP12, GTF2IP13, GTF2IP20, GTSF1L, H1-7, H1-9P, HLA-F, HMGB4, HOMER2P1, HOMER2P2, HSFY1,
HSFY1P1, HSFY2, HSPA1L, IQCF4P, KIF2B, LELP1, LMNTD2, LOXHD1, LRRC37A11P, LRRC37A6P, LRRC74A, LRTM3, MARCHF10, MROH5, MS4A14, MS4A6E, NPIPB4, NPIPB6, NSUN4, NT5DC4, ODF1, ODF2, OR11H7, OR11K1P, OR2H1,
OR5E1P, OR7E101P, OR7E104P, OR7E156P, PCSK4, PGK2, PLCZ1, PPP1R2C, PRM1, PRM2, PRM3, PRNT, PROCA1, PRR30, PRSS37, PRSS58, RAD21L1, RGPD3, RGS22, RNASE11, RNASEH1P2, RNF133, RNF148, RNF151, RP11-100G15.12,
RP11-1023L17.2, RP11-104H15.12, RP11-114H24.2, RP11-1379J22.7, RP11-147L13.7, RP11-160C18.2, RP11-244K5.6, RP11-249L12.1, RP11-24M17.5, RP11-266L9.3, RP11-274B21.2, RP11-294C11.11, RP11-360D2.1, RP11-384K6.6, RP11-402G3.5, RP11-403F21.4, RP11-404K5.2, RP11-457D20.2, RP11-483E23.2, RP11-486O13.5, RP11-526D8.7, RP11-527L4.9, RP11-566K19.5, RP11-578F21.4, RP11-613H2.1,
RP11-632K20.6, RP11-727F15.14, RP11-798K23.3, RP11-823P9.3, RP11-848G14.5, RP11-91K8.4, RP11-974F13.5, RP11-98J23.1, RP13-254B10.1, RP4-816N1.8, RP5-860F19.8, SEPTIN4, SLC6A10P, SLFNL1, SMCP, SMKR1, SOFU1, SOX30, SPACA4, SPAM1, SPANXD, SPANXN1, SPANXN2, SPANXN4, SPANXN5,
SPATA12, SPATA3, SPATA31A1, SPATA31A3, SPATA31A5, SPATA31C1, SPATA31C2, SPATA31D1, SPATA31D3, SPATA31D4, SPATA31D5P, SPATA31E1, SPATA31F1, SPATA31F2P, SPATA32, SPATC1, SPDYE10, SPEM1, SPEM2, SPPL2C, SPZ1, SRRM5, ST6GALNAC2, STPG3, SUMO1P1,
TBATA, TBC1D26, TBC1D28, TBC1D29P, TBC1D3, TBC1D3B, TBC1D3F, TBC1D3G, TBC1D3P1, TBC1D3P2, TCP11, TEKT5, TEX38, TEX44, TEX55, TEX56P, TMCO2, TMCO5A, TMCO5B, TMEM191A, TMEM191B, TMEM191C, TMEM31, TNP1, TNP2,
TP53TG5, TPD52L3, TPPP2, TRIM17, TRIM42, TRMT5, TSKS, TSPAN16, TSSK1B, TSSK2, TSSK6, TTLL8, TXNDC2, U51561.1, UBE2U, UBL4B, UBQLN3, UBQLNL, VN1R32P, ZDHHC19, ZFC3H1, ZMYND15, ZNF513, ZSWIM9

Set: TSSK3 IDG kinase ARCHS4 coexpression
